GO term: lateral wall of outer hair cell
Species: Macaca mulatta
Database: Gene Ontology annotations
Description: The lateral wall of an outer hair cell (OHC) is a unique trilaminate composite consisting of the plasma membrane, an underlying cytoskeletal network containing an actin-spectrin cortical lattice, and an adjacent system of circumferential lamellar organelles known as the subsurface cisternae.
Identifier: GO:0120249
Synonyms: outer hair cell lateral wall
Parent terms: is a lateral part of cell
Aspect: cellular component
Evidence codes: IEA electronic annotation

Genes annotated directly (1):
- SLC26A5 (solute carrier family 26 member 5): located in, IEA
